# nephronophthisis 13

Organism: Xenopus tropicalis
Source: Alliance of Genome Resources disease annotations
Evidence codes: IEA electronic annotation

A nephronophthisis that has material basis in homozygous or compound heterozygous mutation in the WDR19 gene on chromosome 4p14.

Associated genes (1):
- wdr19 (WD repeat domain 19): implicated via orthology, IEA based on WDR19 (Hsa)

Identifier: DOID:0111121
Synonyms: NPHP13
Parent terms: is a nephronophthisis
